# PMC7667366-MGG3-8-e1512-s002.xlsx-UP-Symbol

Organism: Homo sapiens
Source: Enrichr library Rummagene signatures
Set type: gene sets mined from supplementary tables of open-access papers
Resource: https://rummagene.com/

Labelled up (264):
ACAN ACBD7 ADAM12 ADAMTS12 ADAMTS14 ADAMTS18 ADAMTS2 ALB AMH ANLN APLN APOC1 ARHGAP8 ARMC3 ASB4 ASCL2 ATP6V1B1 BAAT BAMBI BGN BTBD16 C2CD4A C4BPA CACNA1E CACNG8
CALB1 CATSPERB CBX2 CCDC150 CCDC198 CCNE1 CD177 CDC6 CDKN2A CELSR3 CEMIP CENPF CHI3L1 CHIT1 CHRNA1 CHST13 CHST4 CILP2 CLDN2 CLDN9 CLEC2L CLEC5A CLSPN COL10A1 COL11A1
COL1A1 COL22A1 COL3A1 COMP CORIN COX6B2 CPNE7 CPXM1 CREG2 CTHRC1 CXCL1 CXCL10 CXCL11 CXCL2 CXCL3 CXCL5 CXCL6 CXCL9 CYP19A1 CYP27B1 CYP2W1 DCDC2 DCLK3 DHRS2 DKK1
DLL3 DLX4 DLX6 DNAH2 DNMT3B DOC2A E2F7 ECEL1 ECT2 ELF5 ELFN2 ELOVL3 EME1 ERFE ESM1 ETV4 EVA1A EXO1 F2 FAP FCGR1A FCGR1BP FCGR3A FCGR3B FIBCD1
FNDC1 FOXH1 FOXJ1 FOXS1 GABRD GAD1 GAL3ST2 GDF15 GPR158 GRIN2D GRM8 HAVCR1 HMGA2 HORMAD1 HOXA10 HOXA9 HOXB9 HOXC11 HOXC8 IDO1 IGF2BP1 IGF2BP3 IGFL2 IGFL3 IGFL4
IGFN1 IL11 IL13RA2 IL17C INHBA IQGAP3 ITIH2 KCNG3 KCNS1 KIF14 KIF18A KIF18B KIF23 KIF26B KLK6 KRT17 KRT23 KRT7 LAMC2 LBP LEFTY1 LEMD1 LGR5 LIF LMX1B
LRFN4 LRP8 LRRN4 M1AP MAPK15 MAT1A MATN3 MCM10 MELTF MESP2 MEST MEX3A MFAP2 MIOX MMP1 MMP10 MMP11 MMP12 MMP3 MMP7 MSLN MUC16 MUC5B MYADML2 MYBL2
MYBPHL MYOM3 NEB NEK2 NFE2L3 NKD2 NOTUM NOX1 NPFFR1 NRCAM NUF2 NXF3 NXPH4 OLR1 OTX1 P4HA3 PABPC1L PAH PCSK9 PLA2G7 PLEKHD1 PLEKHG4 PMEPA1 POU6F2 PRKCG
PRSS21 PRSS33 PRSS51 PTH2R RECQL4 RNFT2 RSPO4 RUMY1 RUMY2 RUMY3 RUMY4 SAA1 SAA2 SALL4 SAPCD1 SDS SEMG1 SEMG2 SERPINA10 SERPINA6 SFRP4 SHOX2 SIX1 SIX3 SLC35D3
SLC6A14 SMC1B SPP1 STIL STK31 STPG4 STRA6 STRIP2 SULF1 TBX4 TDRD5 TERT THBS2 TKTL1 TNFRSF11B TNFSF11 TNNC1 TNNI3 TOP2A TPX2 TREM2 TRIB3 TRIM72 TRIP13 TSPEAR
UBD ULBP1 ULBP2 ULBP3 UPK3A VGLL1 VWA5B1 WDR72 WNT11 WNT2 XRCC2 ZIC2 ZIC5 ZNF469

Study: PMC7667366
